Organism: Homo sapiens
Source: ChEA3 tissue library, skin
Content: genes co-expressed with the factor in samples of this tissue

Co-expressed genes (300):
NANOG, ZNF90, ZNF724, ATCAY, WNK3, ZNF714, ZNF525, ZNF483, JAKMIP2, ZNF8, DRAXIN, RP5-1155K23.4, CHST6, CECR2, NR5A2, RIMKLA, ZNF101, ZNF813, ZNF253, SALL4, PIWIL2, ZNF121, VASH2, TRIM71, TEX15,
JADE1, ZSCAN2, ZNF738, PCYT1B, TET1, GPR63, PCDH11X, B3GALT1, ZNF766, ZNF626, PRDM14, JARID2, SCAI, PIF1, LIN28A, PIPOX, ACVR2B, ZNF730, ADCY2, ZNF788P, ZBTB8B, TUNAR, BNIP3P9, ZNF765, FAM124A,
CRIPTO3, TMEM170A, ACBD7, HELLS, CA5A, ZNF620, ZFP42, ZNF826P, ZNF486, CALN1, RIMS2, ANKRD18CP, DPPA4, FAM221A, GRID2, USP44, ZNF681, ZBTB3, ZNF678, TSSC2, FUT9, DCP2, ZNF382, SAG, PKIB,
RIT2, ZNF876P, TPTEP1, ZFP14, ZNF556, NDUFB8P1, NR6A1, DNMT3B, ZNF844, PTCHD1, ZNF665, ZNF793, NANOGP8, RP11-277E18.2, MED12L, ZNF829, GNG4, ZNF93, ZNF154, GABRB3, LIN28B, MTRNR2L4, NLRP12, CHRNA7, RP11-307A17.2,
RP11-168P6.2, C5AR2, SEMA6A, RP13-362E11.3, ZNF713, FCAR, ZNF660, FRRS1L, KIR3DX1, MCF2L2, ZNF383, RPL39L, GEMIN6, ADAMTS16, SSTR2, ESCO1, NPFFR1, ABHD12B, GRPR, RNF125, SP4, CNTNAP2, CTCFL, CRIPTO, ARID3B,
MORN3, CRIP3, ADGRG2, ZNF141, PIM2, ZNF732, SLC35E3, L1TD1, ZNF551, SPMIP5, MRPL42, KLKB1, USHBP1, CFAP92, TMEM120B, APELA, METTL2B, CRYGEP, KNOP1, AKAP5, AC124312.1, SPIB, ZNF675, DPPA2, CTD-2561J22.2,
RP5-1000K24.2, ZNF674, POLR1G, LRIG2, CHEK2, HAMP, H2BC6, AP4S1, GLB1L3, ZNF431, TSLIG3C, PTGES3L, ZNF554, NCMAP, CALCR, STRBP, LARP7, ZNF329, RAB17, SLC19A3, TCF23, ADD2, VENTX, ZNF169, FLVCR1,
PDE4C, NIBAN3, GTF2H2, RORB, ATP6V0A2, AASS, LINC02210, ZNF814, ZNF774, ABI2, NUGGC, ABHD18, EYS, RP11-397K18.1, H1-6, SNRPN, MDN1, RP11-286N22.8, CEP76, RNFT2, PRR19, ZNF708, ZNF891, IL17RD, CCDC150,
ZBTB8A, FUT1, MTFMT, ZBTB25, BNIP3P22, CEACAM22P, SCIMP, CTRC, BEND4, MRPS17P1, QTRT1P1, MGAT4C, CYP1A2, NLN, TERF1, MEFV, RAB11FIP4, TMEM213, E2F5, HDIP1, AC073065.3, SLC26A8, PPP5D1P, DTWD2, SYNE4,
PLEKHD1, RP11-169L17.3, KLB, MTND2P14, ADGRD2, RP11-586D19.1, SCLY, IZUMO2, MATR3, CDKL5, ZNF43, DACT3, LEFTY1, KIF6, ACOXL, NAP1L3, CGAS, F2RL3, C2orf81, CRX, DHODH, ZNF506, ABRAXAS1, ZIK1, XRCC2,
H2BC9, C2orf92, USP28, CTD-2521M24.4, L2HGDH, CTC-281F24.3, IGF2BP1, AS3MT, MPLKIP, ZNF92, PKD1L2, ZNF320, ABHD1, H1-3, TMEM266, RASGRP3, SLC60A2, C5AR1, BMPR1A, RPS6KA5, RP11-15G8.1, CTD-2554C21.2, CALB1, OR51E2, UNC5D,
ZNF785, PTGR2, GALR1, ZNF462, YPEL1, FAM227A, CDC20B, FFAR4, OR5H8, CCDC198, ZNF100, TMC2, ZNF208, LRRC57, ZNF107, SLC28A2, MYT1L, TOGARAM2, PTBP2, RP11-44F14.1, SLC1A6, HCAR1, BCL2L15, ZNF587, H2BC14

Transcription factor: ZNF850 (zinc finger protein 850)
